regulation of proteolysis
Canis lupus familiaris, Gene Ontology annotations

Any process that modulates the frequency, rate or extent of the hydrolysis of a peptide bond or bonds within a protein.

Identifier: GO:0030162
Synonyms: regulation of peptidolysis
Parent terms: is a regulation of protein metabolic process
Regulates: regulates proteolysis
Child terms with annotated genes: negative regulation of proteolysis (27); positive regulation of proteolysis (31); regulation of membrane protein ectodomain proteolysis (17); regulation of peptidase activity (1); regulation of protein processing (23)
Aspect: biological process
Evidence codes: IBA biological aspect of ancestor; IEA electronic annotation

Genes annotated directly (6):
- SPOPL (speckle type BTB/POZ protein like): involved in, IBA
- PARL (presenilin associated rhomboid like): involved in, IEA
- NEDD8 (NEDD8 ubiquitin like modifier): involved in, IBA
- CLN3 (CLN3 lysosomal/endosomal transmembrane protein, battenin): involved in, IEA
- GSAP (gamma-secretase activating protein): involved in, IEA
- SPOP (speckle type BTB/POZ protein): involved in, IBA

Further genes annotated to more specific terms (60):
- TNP2 (transition protein 2)
- TIMP2 (TIMP metallopeptidase inhibitor 2)
- TRIM32 (tripartite motif containing 32)
- SPINK9
- FADD (Fas associated via death domain)
- CSTB (cystatin B)
- MYH9 (myosin heavy chain 9)
- STUB1 (STIP1 homology and U-box containing protein 1)
- LOC102154527 (metalloproteinase inhibitor 1-like)
- PTPN3 (protein tyrosine phosphatase non-receptor type 3)
- NKD2 (NKD inhibitor of WNT signaling pathway 2)
- F12 (coagulation factor XII)
- THBS1 (thrombospondin 1)
- IL10 (interleukin 10)
- NRDC (nardilysin convertase)
- SUFU (SUFU negative regulator of hedgehog signaling)
- VTN (vitronectin)
- KNG1 (kininogen 1)
- TSPAN17 (tetraspanin 17)
- ADRA2A (adrenoceptor alpha 2A)
- APOE (apolipoprotein E)
- BAG2 (BAG cochaperone 2)
- SPINK14 (serine peptidase inhibitor Kazal type 14 (putative))
- TMEM98 (transmembrane protein 98)
- LOC119878767 (glia-derived nexin)
- TIMP1 (TIMP metallopeptidase inhibitor 1)
- RHBDD1 (rhomboid domain containing 1)
- ACP4 (acid phosphatase 4)
- GSK3B (glycogen synthase kinase 3 beta)
- BAG6 (BAG cochaperone 6)
- SERPINE1 (serpin family E member 1)
- HDAC2 (histone deacetylase 2)
- F2 (coagulation factor II, thrombin)
- TIMP4 (TIMP metallopeptidase inhibitor 4)
- ANXA2 (annexin A2)
- PLGRKT (plasminogen receptor with a C-terminal lysine)
- TBC1D10A (TBC1 domain family member 10A)
- ASPH (aspartate beta-hydroxylase)
- IST1 (IST1 factor associated with ESCRT-III)
- TNFRSF1B (TNF receptor superfamily member 1B)
- LOC100687983 (annexin A2-like)
- SNX9 (sorting nexin 9)
- OGT (O-linked N-acetylglucosamine (GlcNAc) transferase)
- GAS1 (growth arrest specific 1)
- ADAM8 (ADAM metallopeptidase domain 8)
- ASTL (astacin like metalloendopeptidase)
- IL1B (interleukin 1 beta)
- SPINK7 (serine peptidase inhibitor Kazal type 7)
- CDK5 (cyclin dependent kinase 5)
- CLN6 (CLN6 transmembrane ER protein)
- LRRK2 (leucine rich repeat kinase 2)
- HDAC6 (histone deacetylase 6)
- TNF (tumor necrosis factor)
- IFNG (interferon gamma)
- TIMP3 (TIMP metallopeptidase inhibitor 3)
- PRSS37 (serine protease 37)
- SERPINF2 (serpin family F member 2)
- CCBE1 (collagen and calcium binding EGF domains 1)
- CSTA (cystatin A)
- TM4SF20 (transmembrane 4 L six family member 20)
